Phenotype: tonic seizures
Species: Mus musculus
Database: Mouse Genome Informatics, Mammalian Phenotype annotations of single-gene genotypes
Description: increased number or decreased threshold for the induction of a seizure characterized by muscle rigidity
Identifier: MP:0002826
Parent terms: is a convulsive seizures

Genes whose perturbation gives this phenotype (26):
- Slc6a5 (solute carrier family 6 (neurotransmitter transporter, glycine), member 5): Slc6a5<trsl>/Slc6a5<trsl>
- Qki (quaking, KH domain containing RNA binding): Qki<qk-v>/Qki<qk-v> PMID:14169723; Qki<qk-shk>/Qki<qk-shk> PMID:20506478
- Clcn7 (chloride channel, voltage-sensitive 7): Clcn7<tm1.1Lex>/Clcn7<tm1.1Lex> PMID:20448277
- Bloc1s6 (biogenesis of lysosomal organelles complex-1, subunit 6, pallidin): Bloc1s6<pa>/Bloc1s6<pa> PMID:5559839
- Ctsd (cathepsin D): Ctsd<tm1Cptr>/Ctsd<tm1Cptr> PMID:10995834
- Scn1a (sodium channel, voltage-gated, type I, alpha): Scn1a<tm1Kzy>/Scn1a<tm1Kzy> PMID:17537961; Scn1a<tm1.1Aesc>/Scn1a<tm1.1Aesc> PMID:20100831; Scn1a<tm1.1Aesc>/Scn1a<+> PMID:20100831
- Dgke (diacylglycerol kinase, epsilon): Dgke<tm1Ngb>/Dgke<tm1Ngb> PMID:11287665
- Lgi1 (leucine-rich repeat LGI family, member 1): Lgi1<tm1Mafu>/Lgi1<+> PMID:20133599
- Aldh5a1 (aldhehyde dehydrogenase family 5, subfamily A1): Aldh5a1<tm1Kmg>/Aldh5a1<tm1Kmg> PMID:11544478
- hael: hael/hael
- Mbp (myelin basic protein): Mbp<jve>/Mbp<jve> PMID:25708149; Mbp<shi>/Mbp<shi> PMID:6168677
- Cacna2d2 (calcium channel, voltage-dependent, alpha 2/delta subunit 2): Cacna2d2<tm1Svi>/Cacna2d2<tm1Svi> PMID:15331424
- Msx2 (msh homeobox 2): Msx2<tm1Rilm>/Msx2<tm1Rilm> PMID:10742104
- Kcna2 (potassium voltage-gated channel, shaker-related subfamily, member 2): Kcna2<tm1Tem>/Kcna2<tm1Tem> PMID:17634333
- Atp7a (ATPase, copper transporting, alpha polypeptide): Atp7a<Mo-ml>/Y PMID:9166584
- Zfp24 (zinc finger protein 24): Zfp24<hmcns>/Zfp24<hmcns> PMID:20080941; Zfp24<tm1.2Pop>/Zfp24<tm1.2Pop> PMID:20080941; Zfp24<hmcns-2J>/Zfp24<hmcns-2J>
- Chn1 (chimerin 1): Chn1<tm1.1Abet>/Chn1<tm1.1Abet> PMID:17785182; Chn1<tm2Abet>/Chn1<tm2Abet> PMID:17785182
- Dnm1 (dynamin 1): Dnm1<Ftfl>/Dnm1<+> PMID:20700442
- Htr2c (5-hydroxytryptamine (serotonin) receptor 2C): Htr2c<tm1Jul>/Y PMID:7700379
- Arx (aristaless related homeobox): Arx<tm4Kki>/Y PMID:19605412
- Cacnb4 (calcium channel, voltage-dependent, beta 4 subunit): Cacnb4<lh>/Cacnb4<lh> PMID:12223573
- Mcoln3 (mucolipin 3): Mcoln3<Va>/Mcoln3<+>; Mcoln3<Va>/Mcoln3<Va>
- Amph (amphiphysin): Amph<tm1Pdc>/Amph<tm1Pdc> PMID:11879655
- Hdac4 (histone deacetylase 4): Hdac4<Gt(OST361114)Lex>/Hdac4<Gt(OST361114)Lex> PMID:19672313
- Psap (prosaposin): Psap<tm1Suz>/Psap<tm1Suz> PMID:8776585
- Kcnt1 (potassium channel, subfamily T, member 1): Kcnt1<em8Frk>/Kcnt1<em8Frk> PMID:33113364
